# development of secondary sexual characteristics

Organism: Homo sapiens
Source: miEAA, miRPathDB GO Biological process mature

microRNAs (4):
hsa-miR-30a-5p hsa-miR-200a-3p hsa-miR-141-3p hsa-miR-106b-3p
